Set: positive regulation of BMP signaling pathway (GO:0030513)
Species: Drosophila melanogaster
Database: FlyEnrichr library GO Biological Process GeneRIF
Set type: genes linked to the term through PubMed papers that mention both

Genes (22):
Nlg4 zld zen 3772492 Rab5 egr tkv sog cv-2 Mad scrib wg tld daw gbb tsg brk nkd dpp BEAF-32 wit hiw
